Organism: Danio rerio
Source: Alliance of Genome Resources disease annotations
Evidence codes: IEA electronic annotation

Associated genes (1):
- aagab (alpha and gamma adaptin binding protein): implicated via orthology, IEA based on AAGAB (Hsa)

Disease: punctate palmoplantar keratoderma type I
A punctate palmoplantar keratoderma that is characterized by multiple hyperkeratotic centrally indented papules that develop in early adolescence or later and are irregularly distributed on the palms and soles.
Identifier: DOID:0080214
Synonyms: Buschke Fischer Brauer syndrome; keratodermia palmoplantaris papulosa, Buschke-Fischer-Brauer type; keratosis palmoplantaris papulosa; KPPP1; PPKP1; PPKP1A
Parent terms: is a punctate palmoplantar keratoderma
